# centriole biogenesis variant WBPhenotype:0001876

Organism: Caenorhabditis elegans
Source: WormEnrichr library Phenotypes WormBase 2018
Set type: genes associated with a phenotype

Genes (12):
sas-5 tba-2 sas-7 let-92 spd-2 sur-6 paa-1 nex-2 zyg-1 rpt-4 C47B2.2 sas-4
